# collagen type VI trimer

Organism: Bos taurus
Source: Gene Ontology annotations
Aspect: cellular component
Evidence codes: IEA electronic annotation

A collagen heterotrimer containing type VI alpha chains in alpha1(VI)alpha2(VI)alpha3(VI) trimers; type VI collagen triple helices associate to form beaded fibrils.

Genes annotated directly: part of, IEA (6):
COL6A3 COL21A1 COL6A1 COL6A2 COL6A6 COL6A5

Identifier: GO:0005589
Parent terms: is a von-Willerbrand-factor-A-domain-rich collagen trimer; is a extracellular protein-containing complex; part of collagen beaded filament
